Organism: Mus musculus
Source: miEAA, GO Annotations indirect mature

microRNAs (113):
- mmu-miR-329-3p
- mmu-miR-199a-5p
- mmu-miR-542-3p
- mmu-miR-3058-3p
- mmu-miR-342-3p
- mmu-miR-152-3p
- mmu-miR-149-5p
- mmu-miR-124-3p
- mmu-miR-20a-5p
- mmu-miR-466q
- mmu-miR-875-3p
- mmu-miR-466d-5p
- mmu-miR-3065-5p
- mmu-miR-703
- mmu-miR-132-3p
- mmu-miR-743b-5p
- mmu-miR-30e-5p
- mmu-miR-3082-3p
- mmu-miR-339-5p
- mmu-miR-1192
- mmu-miR-3067-5p
- mmu-miR-19b-3p
- mmu-miR-488-3p
- mmu-miR-362-5p
- mmu-miR-302c-3p
- mmu-miR-3089-5p
- mmu-miR-7053-3p
- mmu-miR-467f
- mmu-miR-374c-5p
- mmu-miR-5106
- mmu-miR-495-3p
- mmu-miR-466n-3p
- mmu-miR-471-3p
- mmu-miR-5114
- mmu-miR-145a-5p
- mmu-miR-192-5p
- mmu-miR-541-5p
- mmu-miR-665-3p
- mmu-miR-24-3p
- mmu-miR-466k
- mmu-miR-434-3p
- mmu-miR-377-3p
- mmu-miR-324-3p
- mmu-miR-17-5p
- mmu-let-7b-5p
- mmu-miR-362-3p
- mmu-miR-544-5p
- mmu-miR-297b-3p
- mmu-miR-26a-5p
- mmu-miR-450b-5p
- mmu-miR-466i-3p
- mmu-miR-297a-5p
- mmu-miR-669c-3p
- mmu-miR-20b-5p
- mmu-miR-212-3p
- mmu-miR-466i-5p
- mmu-miR-669f-3p
- mmu-miR-337-3p
- mmu-miR-215-5p
- mmu-miR-425-5p
- mmu-miR-669m-3p
- mmu-miR-5113
- mmu-miR-10b-5p
- mmu-miR-6999-3p
- mmu-miR-10a-5p
- mmu-miR-466l-5p
- mmu-miR-466e-3p
- mmu-miR-1960
- mmu-miR-126a-5p
- mmu-miR-340-5p
- mmu-miR-16-5p
- mmu-miR-218-5p
- mmu-miR-9-5p
- mmu-miR-223-3p
- mmu-miR-93-5p
- mmu-miR-5101
- mmu-miR-181a-5p
- mmu-miR-1839-3p
- mmu-miR-1954
- mmu-miR-148b-3p
- mmu-miR-709
- mmu-miR-6948-5p
- mmu-miR-7b-5p
- mmu-miR-706
- mmu-miR-148a-3p
- mmu-miR-692
- mmu-miR-491-5p
- mmu-miR-34b-5p
- mmu-miR-106b-5p
- mmu-miR-1964-5p
- mmu-miR-3086-3p
- mmu-miR-3572-3p
- mmu-miR-1199-5p
- mmu-miR-3092-3p
- mmu-miR-467g
- mmu-miR-758-3p
- mmu-miR-381-3p
- mmu-miR-539-3p
- mmu-miR-298-5p
- mmu-miR-15a-5p
- mmu-miR-7681-5p
- mmu-miR-106a-5p
- mmu-miR-1194
- mmu-miR-1195
- mmu-miR-129-5p
- mmu-miR-136-5p
- mmu-miR-466f-3p
- mmu-miR-190a-5p
- mmu-miR-466d-3p
- mmu-miR-208a-5p
- mmu-miR-301b-3p
- mmu-miR-669b-5p
- mmu-miR-466a-3p

microRNA set: homophilic cell adhesion via plasma membrane adhesion molecules (GO:0007156)
